Phenotype: hypobranchial artery
Species: Danio rerio
Database: ZFIN single-gene phenotypes, by affected structure or process
Description: A pair of HA are connect one to each AA1. They run rostromedially until at the extreme rostro-ventral midline the two vessels merge and then run straight caudally along the ventral midline until they reach the cranial end of the ventral aorta (VA). There, the single HA passes just dorsal to the rostral end of the VA and then immediately splits again into a pair of HA. The paired HA continue caudally just to either side of the ventral midline. The HA provide blood supply to the ventral branchial region and the heart.
Identifier: ZFA:0000673
Synonyms: HA
Parent terms: is a anatomical entity; is a artery
Aspect: zebrafish anatomy

Genes whose perturbation gives this phenotype (7):
- dre-mir-24-4 (microRNA 24-4): (increased variability of size) dre-mir-24-4<ya327/ya327>; la116Tg ZDB-PUB-170330-6
- kmt2d (lysine methyltransferase 2D): (incomplete structure) kmt2d<zy59/zy59>; la116Tg ZDB-PUB-190904-3
- mir24-1 (microRNA 24-1): (increased variability of size) mir24-1<ya324/ya324>; la116Tg ZDB-PUB-170330-6
- mir24-2 (microRNA 24-2): (increased variability of size) mir24-2<ya325/ya325>; la116Tg ZDB-PUB-170330-6
- mir24-3 (microRNA 24-3): (increased variability of size) mir24-3<ya326/ya326>; la116Tg ZDB-PUB-170330-6
- ntn1a (netrin 1a): (dysplastic) s843Tg + MO2-ntn1a ZDB-PUB-141030-1; (morphology) s843Tg; ulb1Tg + MO2-ntn1a ZDB-PUB-141030-1
- tcf21 (transcription factor 21): (detached from lateral dorsal aorta) tcf21<sk1/sk1>; la116Tg; pd37Tg ZDB-PUB-151228-1; (absent) tcf21<sk1/sk1>; fb7Tg; pd37Tg ZDB-PUB-151228-1; (detached from lateral dorsal aorta) tcf21<sk1/sk1>; fb7Tg; s896Tg ZDB-PUB-151228-1; 2 more
